Set: LINC01965
Species: Homo sapiens
Database: Enrichr library lncHUB lncRNA Co-Expression
Set type: genes whose expression correlates most with the named gene across public RNA-seq samples
Resource: https://amp.pharm.mssm.edu/lnchub/

Genes (100):
CPVL DUOX1 NPNT TRMT9B SLC25A29 GOLGA8S TMT1A NDFIP1 IGDCC4 LRRK2 RAPGEF3 SFTA3 TSHR FSCN2 AFF1 NKX2-1 PCSK2 LIPG KCNJ16 CC2D2B SNX25 ST3GAL5 ST6GAL2 SSBP2 SNX5
TMED4 PDGFRA RGL3 ORAI2 CPQ INPP5J ZNF10 RTL5 TMEM243 SERGEF FOXE1 NALF2 RGS8 DUOXA1 ZBTB4 KCNAB1 ATP13A4 TPMT SALL1 DRC11 GOLGA8B LRRC2 ZSCAN18 GNAS FBF1
PDE8B IYD TDRP LPCAT2 HHEX LMBRD1 AK1 SLC26A4 TENM1 CYRIA ZNF135 OTOS NPC2 GRIN2C TMEM50B C16orf46 LCN12 KLHDC8A LMO3 MXRA7 RNF146 TPO C16orf89 CLN5 ESAM
GAL3ST3 MUC15 RSPH6A TG APLP2 PAX8 SLC4A5 GOLGA8A DUOX2 SLC39A10 STX12 HIRA WDR41 ZNF540 UNC5C FRMD3 PBX3 PPP1R21 PBXIP1 BEX2 VSTM4 B3GNT9 EPOR PLPP3 EMC10
